Phenotype: decreased level of late meiotic gene mRNA during meiotic cell cycle
Species: Schizosaccharomyces pombe
Database: PomBase single-locus phenotype annotations
Description: A cell phenotype in which the amount of RNA transcribed from late meiotic genes measured in a cell is lower than normal during the meiotic cell cycle. Late meiotic genes are normally transcribed during spore maturation.
Identifier: FYPO:0005123
Synonyms: decreased level of late meiosis gene mRNA during meiotic cell cycle; decreased level of late meiotic gene RNA during meiotic cell cycle; decreased level of late meiotic gene transcripts during meiotic cell cycle
Parent terms: is a decreased RNA level during meiotic cell cycle

Genes whose perturbation gives this phenotype (1):
- rsv2 (DNA-binding transcription factor Rsv2): rsv2delta (deletion, transcript expression level) PMID:17927811
